Compound: SB 277011
Species: Homo sapiens
Database: DSigDB
Evidence: PubChem bioassay activity

Targets (2):
- HTR2B (5-hydroxytryptamine receptor 2B)
- HTR1D (5-hydroxytryptamine receptor 1D)
